metathoracic tarsal segment 2
Drosophila melanogaster, FlyBase phenotype annotations (phenotypic class, or the anatomical structure affected)

Second tarsal segment of the metathoracic leg. Proximally it articulates with the metatarsus, and distally with the third tarsal segment. It has 6 transverse rows of bristles (TR).

Identifier: FBbt:00004715
Synonyms: T3 tarsal segment 2
Parent terms: is a tarsal segment 2; is a metathoracic tarsal segment

Genes whose perturbation gives this phenotype (4):
- kis (kismet): kis<1> (somatic clone) PMID:10021337; kis<S> (somatic clone) PMID:10021337
- dac (dachshund): dac<1> PMID:7821215; dac<3> PMID:7821215
- vlc (vulcan): vlc<07022> PMID:11102372
- bab1 (bric a brac 1): bab1<PR10> PMID:7910551; bab1<PR24> PMID:7910551
